Organism: Homo sapiens
Source: UniBind robust binding sites (part 3 of 6)
Method: ChIP-seq peaks with a well-placed motif match, within 1000 bases of a transcription start site; from most of the collection's experiments

Genes with a site, most supported first, continued:
CUTC, ENSG00000285932, ERLIN1, CHUK, ENSG00000227492, CWF19L1, BLOC1S2, SCD, ENSG00000231188, OLMALINC, ENSG00000289301, HIF1AN, SLF2, AL138762.1, MRPL43, TWNK, LZTS2, SFXN3, PDZD7, FBXW4, AC010789.2, FGF8, OGA, ARMH3, PPRC1,
NOLC1, GBF1, CUEDC2, C10orf95-AS1, TRIM8, ENSG00000272933, BORCS7, ENSG00000270316, AL358790.1, RPS15AP29, PCGF6, TAF5, CALHM3, SLK, ENSG00000289744, LOC102724351, MIR609, CFAP43, GSTO2, MIR4482, CFAP58, CFAP58-DT, LINC01435, XPNPEP1, ADD3,
MXI1, DUSP5, SMC3, RBM20, ENSG00000289954, PDCD4, ENSG00000203497, SHOC2, BBIP1, ADRA2A, RPS6P15, GPAM, MIR6715A, MIR6715B, TCF7L2, NHLRC2, DCLRE1A, ADRB1, CCDC186, MIR2110, FHIP2A, TRUB1, ATRNL1, GFRA1, LOC107984273,
PNLIPRP1, HSPA12A, ENO4, RAB11FIP2, CASC2, FAM204A, LINC00867, CACUL1, EIF3A, ENSG00000289126, DENND10, SFXN4, PRDX3, GRK5, RGS10, TIAL1, BAG3, MCMBP, SEC23IP, WDR11, WDR11-DT, ATE1, ENSG00000226864, NSMCE4A, FAM24B,
C10orf88B, PSTK, IKZF5, ACADSB, BUB3, ENSG00000288757, CHST15, OAT, LHPP, FAM53B, AL731577.2, ENSG00000289280, AL731577.1, AL157888.1, EDRF1, EDRF1-DT, AL158835.2, BCCIP, UROS, FANK1, C10orf90, DOCK1, INSYN2A, MKI67, ENSG00000283141,
LOC124900609, ENSG00000230098, BNIP3, JAKMIP3, ENSG00000235010, DPYSL4, STK32C, LRRC27, PWWP2B, ENSG00000229081, CFAP46, ENSG00000232903, LINC01168, KNDC1, ADAM8, TUBGCP2, ZNF511, ZNF511-PRAP1, ECHS1, MTG1, AL731769.2, BET1L, RIC8A, SIRT3, PSMD13,
PGGHG, IFITM2, ENSG00000288681, IFITM3, SIGIRR, RNH1, LOC124906938, LRRC56, RASSF7, LMNTD2, MIR210, MIR210HG, PHRF1, DEAF1, TMEM80, TALDO1, RPLP2, SNORA52, CD151, AP006621.1, POLR2L, TSPAN4, AP006623.1, AP2A2, TOLLIP,
TOLLIP-DT, KRTAP5-AS1, KRTAP5-5, IFITM10, CTSD, AC068580.1, ENSG00000250644, AC068580.5, ENSG00000230834, SYT8, IGF2, ASCL2, AC124057.1, KCNQ1, KCNQ1-AS1, CDKN1C, NAP1L4, CARS1, AC108448.3, OSBPL5, MRGPRG, MRGPRG-AS1, AC109309.1, ZNF195, FAM86GP,
AC127526.5, NUP98, PGAP2, RHOG, STIM1, STIM1-AS1, AC090587.2, MIR4687, RRM1, OR55B1P, OR52Z1, OR51B6, TRIM5, OR52U1P, OR52L2P, APBB1, TRIM3, RRP8, ILK, AC091564.2, LMO1, TRIM66, RPL27A, TMEM9B, ENSG00000254860,
DENND5A, IPO7, ZNF143, ZNF143-AS1, ENSG00000289518, SWAP70, AC011092.3, RNU6ATAC33P, AMPD3, CTR9, EIF4G2, LOC101928053, USP47, H3P33, MICAL2, PARVA, TEAD1, AC013762.1, BMAL1, ENSG00000290083, BTBD10, AC021269.3, FAR1, ENSG00000254791, LINC02683,
RRAS2, COPB1, PSMA1, ENSG00000256206, C11orf58, RPS13, PIK3C2A, ENSG00000255035, KCNC1, SERGEF, SAAL1, ENSG00000255254, HPS5, GTF2H1, LDHA, UEVLD, MISFA, ENSG00000256282, TMEM86A, ENSG00000254966, MRGPRX1, AC023078.1, MRGPRX11P, MRGPRX10P, E2F8,
NAV2, ENSG00000270607, HTATIP2, FANCF, BBOX1, LIN7C, BDNF-AS, ENSG00000271332, MPPED2, DNAJC24, DCDC1, ELP4, IMMP1L, ENSG00000281880, RCN1, ENSG00000273908, ENSG00000276530, ENSG00000277119, TCP11L1, CSTF3, CSTF3-DT, HIPK3, ENSG00000255207, C11orf91, ENSG00000284969,
FBXO3, LINC02722, LMO2, CAT, ELF5, ENSG00000255427, PDHX, APIP, SLC1A2, SLC1A2-AS2, PAMR1, FJX1, TRIM44, LDLRAD3, COMMD9, RAG1, TRAF6, ENSG00000280331, AC068205.2, ALKBH3, ENSG00000246250, ACCS, EXT2, ALX4, CD82,
TP53I11, PRDM11, CHST1, CRY2, MAPK8IP1, PHF21A, ENSG00000289990, CREB3L1, DGKZ, MDK, CHRM4, MIR5582, CKAP5, LRP4-AS1, LRP4, ARFGAP2, PACSIN3, DDB2, NR1H3, ACP2, SLC39A13, SLC39A13-AS1, PSMC3, CELF1, PTPMT1,
C1QTNF4, MTCH2, AGBL2, FNBP4, PTPRJ, OR4C49P, OR4C16, LOC100129607, CNOT12, AP000781.1, SSRP1, SLC43A3, TIMM10, CLP1, MED19, TMX2, TMX2-CTNND1, SELENOH, ENSG00000254732, FAM111A, FAM111A-DT, LOC100422399, OR4D6, OSBP, ENSG00000255139,
RN7SKP192, STX3, AP000640.1, MRPL16, TMEM109, TMEM109-DT, TMEM132A, ENSG00000256196, CD6, TMEM216, CPSF7, SDHAF2, ENSG00000256591, SYT7, TMEM258, FEN1, MIR611, FADS2, FADS1, MIR1908, RAB3IL1, FTH1, ENSG00000279491, AP002793.1, AP003306.1,
ASRGL1, AP003306.2, AP003064.2, AHNAK, EEF1G, ENSG00000289562, MTA2, ROM1, EML3, INTS5, UBXN1, BSCL2, HNRNPUL2, HNRNPUL2-BSCL2, ZBTB3, POLR2G, TAF6L, AP001160.2, TMEM179B, AP001160.3, NXF1, STX5, STX5-DT, CHRM1-AS1, PLAAT5,
PLAAT4, PLAAT3, ATL3, RTN3, ZFTA, SPINDOC, NAA40, RNU6-45P, COX8A, ENSG00000256100, FLRT1, AP000721.2, STIP1, ENSG00000289486, TRPT1, NUDT22, DNAJC4, VEGFB, AP001453.1, FKBP2, LOC114841035, BAD, GPR137, LOC102723878, MIR7155,
AP005273.2, RASGRP2, MAP4K2, MEN1, PPP2R5B, ARL2, ARL2-SNX15, SNX15, ZNHIT2, AP003068.3, ENSG00000278952, MRPL49, FAU, CAPN1, CAPN1-AS1, POLA2, ENSG00000285816, AP000944.6, CDC42EP2, LOC105369344, DPF2, TIGD3, ENSG00000289231, ENSG00000278144, FAUP4,
ENSG00000279243, AP000769.6, MALAT1, AP000769.2, TALAM1, SCYL1, LTBP3, ZNRD2, ENSG00000260233, ENSG00000290026, MAP3K11, RN7SL309P, KAT5, RNASEH2C, OVOL1, CFL1, EFEMP2, FOSL1, CST6, SF3B2, PACS1, AP006287.2, KLC2, LOC124902694, RAB1B,
ENSG00000254762, ENSG00000245156, AP001107.3, ENSG00000289560, BRMS1, B4GAT1, B4GAT1-DT, SLC29A2, AP001107.5, MRPL11, PELI3, DPP3, ENSG00000255517, CCS, CCDC87, RBM14, RBM14-RBM4, RBM4, RBM4B, LRFN4, SYT12, KDM2A, CLCF1, ENSG00000256514, AP003419.3,
PPP1CA, CORO1B, CABP4, AIP, PITPNM1, NUDT8, TBX10, ENSG00000239559, FAM86C2P, ENSG00000254610, ENSG00000290995, UNC93B1, ALDH3B1, NDUFS8, GLTC1, TCIRG1, ENSG00000289908, CHKA, ENSG00000255236, C11orf24, LOC105369363, GAL, TESMIN, TPCN2, ENSG00000260877,
ENSG00000255606, LINC02747, AP003555.2, ANO1, FADD, PPFIA1, ENSG00000289074, DHCR7, DHCR7-DT, NADSYN1, KRTAP5-7, KRTAP5-14P, KRTAP5-11, ALG1L9P, CLPB, LOC105369376, PDE2A, PDE2A-AS1, ENSG00000256007, ARAP1, STARD10, FCHSD2, P2RY2, LOC124902709, P2RY6,
ARHGEF17, RELT, RAB6A, AP002770.1, MRPL48, UCP2, AP003717.4, ENSG00000256189, PGM2L1, AP001372.1, ENSG00000254974, LIPT2, LIPT2-AS1, POLD3, SPCS2, XRRA1, NEU3, OR2AT2P, OR2AT4, ENSG00000255136, TPBGL, AP001972.1, ARRB1, RPS3, SNORD15A,
SERPINH1, ENSG00000255326, MOGAT2, AP003031.1, THAP12, GVQW3, EMSY, EMSY-DT, CAPN5, OMP, PAK1, AP003680.1, AQP11, CLNS1A, RSF1, AAMDC, INTS4, KCTD14, GAB2, NARS2, TENM4, MIR4300HG, ANKRD42, ANKRD42-DT, CCDC90B,
ENSG00000255234, TMEM126A, SYTL2, EED, ENSG00000288809, ME3, AP003059.2, PRSS23, CTSC, LOC101929174, NOX4, H3P34, CHORDC1, ENSG00000280367, LINC02746, ENSG00000290774, MTNR1B, SLC36A4, SMCO4, ENSG00000279454, PANX1, MRE11, ANKRD49, C11orf97, CWC15,
KDM4D, SRSF8, MTMR2, ENSG00000255059, PGR, ENSG00000282728, YAP1, YAP1-DT, TMEM123, TMEM123-DT, ENSG00000256035, DCUN1D5, PDGFD, AASDHPPT, KBTBD3, ENSG00000255065, GUCY1A2, CWF19L2, ELMOD1, SLC35F2, RAB39A, CUL5, AP003307.1, ACAT1, AP002433.1,
POGLUT3, EXPH5, ZC3H12C, FDX1, ARHGAP20, CFAP68, FDXACB1, ENSG00000258529, DIXDC1, DLAT, RNU6-893P, PIH1D2, NKAPD1, PTS, LINC02762, NCAM1, ZW10, USP28, ZBTB16, ENSG00000289230, RBM7, C11orf71, ENSG00000255663, CADM1, AP003174.1,
ENSG00000278945, BUD13, BUD13-DT, ZPR1, LNC-RHL1, SIK3, AP000936.1, PAFAH1B2, ENSG00000254678, PCSK7, RNF214, BACE1, DSCAML1, AP000757.2, IL10RA, SCN4B, ATP5MG, AP001267.1, ENSG00000285827, IFT46, PHLDB1, AP000941.1, ENSG00000255239, DDX6, AP004609.3,
ENSG00000254621, BCL9L, MIR4492, RN7SL688P, UPK2, CENATAC, ENSG00000255121, RPS25, TRAPPC4, ENSG00000283704, SLC37A4, HYOU1, VPS11, LOC124902769, HMBS, HINFP, NLRX1, DRC12, ENSG00000245385, USP2, ENSG00000289553, NECTIN1, LOC105369527, GRIK4, SORL1,
MIR100HG, UBASH3B, CRTAM, JHY, RPL34P23, HSPA8, AP000926.2, CLMP, ZNF202, ENSG00000290080, ENSG00000290695, PANX3, SPA17, SIAE, NRGN, ESAM, ESAM-AS1, MSANTD2, MSANTD2-AS1, CCDC15, CCDC15-DT, PKNOX2, PKNOX2-DT, EI24, TIRAP,
DCPS, TIRAP-AS1, ST3GAL4, ENSG00000257271, ENSG00000289093, TP53AIP1, ARHGAP32, RNU6-874P, ENSG00000287426, APLP2, ZBTB44-DT, ZBTB44, IGSF9B, VPS26B, NCAPD3, ACAD8, THYN1, GLB1L2, B3GAT1-DT, LINC02706, IQSEC3, NINJ2, NINJ2-AS1, RAD52, FBXL14,
DCP1B, AC005342.1, ENSG00000246627, FKBP4, FOXM1, RHNO1, LOC124902860, TULP3, TSPAN9, AC005865.2, ENSG00000291189, THCAT155, TIGAR, FERRY3, RAD51AP1, AKAP3, NDUFA9, ENSG00000255639, ENSG00000255983, NTF3, ANO2, CD9, PLEKHG6, TNFRSF1A, VAMP1,
ENSG00000255966, NOP2, ENSG00000285238, LPAR5, ACRBP, ZNF384, ENSG00000289303, COPS7A, AC125494.3, ENSG00000288814, MLF2, PTMS, USP5, ENSG00000111671, RPL13P5, ENO2, ATN1, C12orf57, RNU7-1, U47924.2, PTPN6, MIR200C, MIR200CHG, LPCAT3, CLSTN3,
ACSM4, RPS20P29, NECAP1, ENSG00000279865, LINC02449, FAM86FP, AC092745.5, RIMKLB, LINC00612, A2M-AS1, ENSG00000214826, LOC374443, TMEM52B, ENSG00000255958, KLRK1-AS1, MAGOHB, YBX3, SMIM10L1, AC134349.1, IQSEC3P2, ENSG00000256237, ETV6, LRP6, BORCS5, LOH12CR2,
DUSP16, CREBL2, CDKN1B, HEBP1, HTR7P1, AC023790.2, PLBD1, PLBD1-AS1, H2AJ, ENSG00000289909, EPS8, LMO3, PLEKHA5, ENSG00000205754, PYROXD1, C2CD5, ENSG00000250166, ETNK1, ETNK1-DT, AC087239.1, ENSG00000289928, ENSG00000255725, BHLHE41, SSPN, TM7SF3,
MED21, STK38L, BMAL2, ENSG00000290042, PPFIBP1, AC009511.2, AC022079.2, ERGIC2, TMTC1, DDX11, DDX11-AS1, SINHCAF, FLJ13224, DENND5B, AMN1, AMN1-AS1, RESF1, ENSG00000255760, BICD1, BICD1-AS1, DNM1L, AC084824.4, YARS2, AC087588.3, PKP2,
SYT10, LINC02963, ENSG00000270718, RPL7AP74, LRRK2, LINC01779, CNTN1, GXYLT1, YAF2, PPHLN1, ZCRB1, PRICKLE1, PUS7L, IRAK4, TWF1, TMEM117, ENSG00000273015, ARID2, ENSG00000289229, SCAF11, ENSG00000289046, SLC38A2, SLC38A2-AS1, AC025031.4, ENSG00000278896,
RAPGEF3, ENSG00000257488, AC121338.2, TMEM106C, ENSG00000279840, PFKM, SENP1, ASB8, ZNF641, AC090115.1, CCNT1, AC117498.1, CACNB3, FKBP11, AC011603.3, KMT2D, DHH-AS1, TUBA1C, ENSG00000258101, TROAP, DNAJC22, MCRS1, FMNL3, NCKAP5L, BCDIN3D-AS1,
BCDIN3D, AQP6, RACGAP1, ASIC1, SMARCD1, CERS5, LIMA1, LARP4, TMT1A, ENSG00000289695, SLC11A2, LETMD1, CSRNP2, DAZAP2, SMAGP, SLC4A8, SCN8A, AC068987.2, ACVR1B, NR4A1, OR7E47P, KRT85, ENSG00000258120, KRT1, ENSG00000241146,
KRT18, KRT8, EIF4B, SPRYD3, SLC61A1, ESPL1, AAAS, SP7, PCBP2, MAP3K12, ATF7, ATF7-NPFF, CALCOCO1, AC076968.1, HOXC11, ENSG00000251151, ENSG00000273049, HOXC6, HOXC4, ENSG00000273046, HOXC5, MIR615, SMUG1, NFE2, ENSG00000289854,
AC027287.2, NEUROD4, OR10AE3P, ENSG00000270458, ITGA7, BLOC1S1, ENSG00000258311, CD63, CD63-AS1, GDF11, ORMDL2, SARNP, PYM1, CDK2, PMEL, AC025162.1, RPS26, AC034102.3, PA2G4, ZC3H10, ESYT1, AC034102.6, MYL6B, MYL6, MYL6B-AS1,
RNF41, ANKRD52, COQ10A, CS, ENSG00000257303, ENSG00000144785, CNPY2, PAN2, TIMELESS, SPRYD4, BAZ2A, NACA, HSD17B6, PRIM1, ENSG00000278400, ZBTB39, NEMP1, STAT6, LRP1, R3HDM2, R3HDM2-DT, LOC124902947, ARHGAP9, MARS1, OS9,
AGAP2-AS1, CDK4, MARCHF9, CYP27B1, METTL1, EEF1AKMT3, ENSG00000257921, AC025165.4, LRIG3, LRIG3-DT, USP15, MIR6125, MIRLET7I, LINC01465, ENSG00000257332, KICS2, ENSG00000243024, XPOT, TBK1, AC135279.4, RASSF3-AS1, RASSF3, TBC1D30, GNS, ENSG00000288591,
RNU6ATAC42P, LEMD3, LOC124902953, HMGA2, LLPH, LLPH-DT, LINC02408, DYRK2, NUP107, LOC100507250, CPM, FRS2, RAB3IP, RAB3IP-DT, MYRFL, ENSG00000289283, PTPRB, RAB21, ATXN7L3B, AC025257.1, GLIPR1, PHLDA1-AS1, NAP1L1, ZDHHC17, AC079030.1,
PAWR, MIR618, ACSS3, ENSG00000258358, LOC101059974, RLIG1, KITLG, LOC105369885, AC010201.3, ENSG00000139323, POC1B-GALNT4, ATP2B1, ATP2B1-AS1, LINC02392, BTG1, ENSG00000245904, EEA1, ENSG00000257512, ENSG00000257252, UBE2N, MRPL42, PLXNC1, MIR5700, TMCC3, NDUFA12,
NR2C1, METAP2, NTN4, SNRPF, SNRPF-DT, AMDHD1, CCDC38, LTA4H, CDK17, AC007513.1, CFAP54, NEDD1, AC007656.2, RNU4-41P, SLC9A7P1, TMPO, TMPO-AS1, SLC25A3, ANKS1B, AC078916.1, BLTP3B, BLTP3B-DT, SCYL2, DEPDC4, NR1H4,
GAS2L3, ENSG00000258033, SLC5A8, UTP20, ARL1, SPIC, AC010205.1, GNPTAB, DRAM1, AC084398.2, WASHC3, NUP37, PARPBP, IGF1, LINC00485, C12orf42, ENSG00000257415, ENSG00000257994, HSP90B1, TTC41P, MIR3652, TDG, UQCC6, ENSG00000288744, AC089983.2,
CHST11, SLC41A2, NOPCHAP1, ALDH1L2, WASHC4, APPL2, AC078874.1, C12orf75, NUAK1, CKAP4, AC079174.1, ENSG00000277715, TCP11L2, RIC8B, ENSG00000257545, MTERF2, PWP1, PRDM4, FICD, LINC01498, SART3, ISCU, MIR4496, SVOP, ENSG00000279630,
ALKBH2, UNG, FOXN4, KCTD10, UBE3B, MVK, MMAB, FAM222A, GLTP, AC007834.1, TCHP, ANKRD13A, ENSG00000280426, IFT81, ATP2A2, ENSG00000289311, ANAPC7, PPTC7, TCTN1, PPP1CC, PHETA1, LINC02356, ATXN2, ATXN2-AS, BRAP,
ACAD10, MAPKAPK5, MAPKAPK5-AS1, ENSG00000292259, ADAM1B, ERP29, TMEM116, AC073575.2, NAA25, RPL6, OAS3, RASAL1, CFAP73, DRC10, TPCN1, PLBD2, RBM19, LOC105369995, TBX3, MED13L, AC125603.1, SPRING1, RNFT2, FBXW8, TESC,
ENSG00000258285, ENSG00000257465, RFC5, PEBP1, SUDS3, LOC124903031, LOC105370024, ENSG00000213144, PRKAB1-AS1, CIT, RPL35AP30, BICDL1, PXN-AS1, RPS20P31, SIRT4, PLA2G1B, COX6A1, ENSG00000111780, DYNLL1, SRSF9, NRAV, COQ5, RNF10, LOC128071547, POP5,
MLEC, AC069234.4, UNC119B, ACADS, AC069234.1, P2RX4, RNF34, KDM2B, ORAI1, RHOF, AC084018.2, PSMD9, ENSG00000256950, AC069503.4, MLXIP, B3GNT4, VPS33A, ENSG00000256861, ZCCHC8, AC127002.2, RSRC2, KNTC1, DENR, ENSG00000280138, VPS37B,
ARL6IP4, MPHOSPH9, MTRFR, CDK2AP1, SBNO1, SBNO1-AS1, MIR8072, RILPL2, SNRNP35, AC145423.3, TMED2, ENSG00000247373, DDX55, TCTN2, RPL27P12, ENSG00000279071, NCOR2, SCARB1, UBC, MIR5188, DHX37, BRI3BP, TMEM132B, SLC15A4, GLT1D1,
AC135388.1, ENSG00000279146, AC073912.2, STX2, RAN, ENSG00000280217, RNA5SP378, ULK1, PUS1, ENSG00000255992, EP400, AC137590.2, EP400P1, NOC4L, DDX51, AC138466.3, AC131212.1, ENSG00000280311, PXMP2, POLE, ENSG00000256632, RNA5SP379, ZNF84, ZNF84-DT, ZNF140,
ZNF891, ZNF10, ENSG00000256825, USP24P1, ENSG00000234894, ENSG00000121388, TPTE2-AS1, MPHOSPH8, PSPC1, ST6GALNAC4P1, ZMYM5, AL355001.2, GJB2, IFT88, LOC105370103, IL17D, AL161772.1, XPO4, FGF9, ENSG00000289860, ENSG00000234685, ENSG00000262619, ENSG00000289217, SACS, LINC00327,
TNFRSF19, ENSG00000289332, SPATA13, ENSG00000273167, ENSG00000234627, CPAP, LSP1P1, ENSG00000276958, AMER2, LINC00463, MTMR6, SHISA2, WASF3, AL159978.1, USP12, ENSG00000230641, RPL21, ENSG00000234772, ENSG00000275294, RASL11A, MTIF3, ENSG00000186184, AL136439.1, GSX1, ENSG00000180389,
LINC00543, FLT3, PAN3, ENSG00000261485, FLT1, ENSG00000279393, SLC46A3, MTUS2, ENSG00000179141, UBL3, LINC00365, KATNAL1, LINC00426, ENSG00000289302, ENSG00000225039, UBE2L5, AL353648.1, ENSG00000237879, ENSG00000286286, B3GLCT, FRY, AL138708.1, ENSG00000237637, BRCA2, ZAR1L,
N4BP2L2, STARD13, AL627232.1, RFC3, AL138690.1, LINC00445, DCLK1, SPART-AS1, SPART, CCNA1, ENSG00000228825, ALG5, UFM1, LINC00571, FREM2, LHFPL6, COG6, ENSG00000288542, SLC25A15, SUGT1P3, ENSG00000229473, ELF1, KBTBD7, RGCC, MIR5006,
AKAP11, EPSTI1, ENOX1, AL162713.2, SMIM2-AS1, ENSG00000230731, ENSG00000277831, GTF2F2, TPT1, ENSG00000170919, COG3, LCP1, LINC01198, ENSG00000205105, LRCH1, ESD, SUCLA2, SUCLA2-AS1, NUDT15, ITM2B, RCBTB2, AL157813.1, ENSG00000289900, FNDC3A, AL161421.1,
CDADC1, ENSG00000288743, CAB39L, SETDB2, PHF11, RCBTB1, SPRYD7, TRIM13, MIR3613, AL158195.1, GUCY1B2, FAM124A, INTS6, RPS4XP16, INTS6-AS1, WDFY2, NEK5, LOC101929657, THSD1, VPS36, ENSG00000290856, ENSG00000250299, ENSG00000273784, ENSG00000274316, TDRD3,
PCDH9, H3P36, BORA, MZT1, DIS3, PIBF1, KLF5, AL353660.1, TBC1D4, COMMD6, UCHL3, ENSG00000261553, FBXL3, MYCBP2-AS1, AC001226.1, SLAIN1, MIR3665, POU4F1, RBM26, RBM26-AS1, SPRY2, MIR17HG, GPC5, ENSG00000289878, TGDS,
DZIP1, DNAJC3, DNAJC3-DT, RAP2A, AL442067.3, IPO5, STK24, ENSG00000224418, UBAC2, UBAC2-AS1, MIR623, ENSG00000203441, AL355338.1, PCCA, ENSG00000274605, GGACT, NALCN-AS1, TEX30, BIVM, ERCC5, LINC00460, ARGLU1, ENSG00000272274, ABHD13, LIG4,
LINC03082, COL4A2-AS2, ENSG00000289010, RAB20, NAXD, NAXD-AS1, ING1, PRECSIT, ANKRD10, AL442128.2, ARHGEF7, AL353704.1, TUBGCP3, AL139384.2, ATP11A, ENSG00000274922, F7, AL137002.1, PCID2, CUL4A, LAMP1, GRTP1-AS1, GRTP1, DCUN1D2, SLC9D1,
GAS6, GAS6-DT, LINC00452, RASA3, CDC16, MIR4502, CHAMP1, AL512310.9, OR11G1P, PARP2, AL355075.4, RPPH1, TEP1, OSGEP, APEX1, PIP4P1, PNP, ENSG00000259060, ENSG00000259130, ENSG00000136315, RNASE2, METTL17, NDRG2, AL161668.4, ARHGEF40,
ZNF219, OR5AU1, SMARCE1P3, RN7SL650P, CHD8, METTL3, TRAV5, TRAV8-2, TRAV13-2, TRAV18, TRAV22, TRDV1, ENSG00000256221, TRAJ61, TRAJ59, TRAJ60, ENSG00000259003, ENSG00000259054, ABHD4, AC243965.2, OR6J1, RBM23, ENSG00000237054, HAUS4, MIR4707,
ENSG00000280129, C14orf93, PSMB5, ACIN1, C14orf119, RNF212B, SLC22A17, MYH7, THTPA, AP1G2, AL136419.2, DHRS4, DHRS4-AS1, AL136419.3, DHRS4L1, CARMIL3, NRL, PCK2, DCAF11, FITM1, EMC9, ENSG00000259529, IRF9, IPO4, AL136295.17,
TM9SF1, ENSG00000288820, CHMP4A, ENSG00000254692, MDP1, ENSG00000260669, GMPR2, NEDD8, NEDD8-MDP1, TINF2, ENSG00000289979, CIDEB, LTB4R, LTB4R2, GZMB, AL161663.2, STXBP6, NOVA1, NOVA1-DT, RPS27AP4, PRKD1, ENSG00000287142, AL133372.2, AP4S1, STRN3,
HEATR5A, HEATR5A-DT, DTD2, ENSG00000203546, NUBPL, ENSG00000257155, AL352984.1, ARHGAP5, ENSG00000258655, RNU6-7, AL161665.2, NPAS3, EGLN3, EAPP, ENSG00000240463, CFL2, BAZ1A, BAZ1A-AS1, ENSG00000151327, PPP2R3C, PRORP, ENSG00000258790, RPL23AP70, NFKBIA, RALGAPA1,
BRMS1L, AL162311.3, SFTA3, NKX2-1, ENSG00000257520, MIR4503, MIPOL1, ENSG00000289903, FOXA1, TTC6, SEC23A, SEC23A-AS1, TRAPPC6B, PNN, PNN-AS1, FBXO33, LOC105370460, ENSG00000258828, DORIP1, ENSG00000258633, KLHL28, TOGARAM1, PRPF39, PRPF39-DT, FKBP3,
FANCM, MIS18BP1, LRR1, POLE2, ENSG00000270788, CDKL1, AL359397.1, TMX1, FRMD6, ENSG00000258537, LOC102723604, RTRAF, TXNDC16, GPR137C, FERMT2, AL352979.4, ENSG00000258503, DDHD1, DDHD1-DT, BMP4, CGRRF1, DLGAP5, AL158801.3, ATG14, ENSG00000271484,
KTN1, KTN1-AS1, PELI2, AL161757.3, AP5M1, EXOC5, NAA30, ACTR10, PSMA3, ARID4A, PSMA3-AS1, TOMM20L, ENSG00000258658, TIMM9, KIAA0586, DACT1, DAAM1, GPR135, CCDC175, RTN1, PCNX4, PCNX4-DT, ENSG00000258896, DHRS7, PPM1A,
C14orf39, SIX1, MNAT1, TRMT5, SLC38A6, CDC50B, PRKCH-AS1, ENSG00000258989, SNAPC1, ENSG00000186369, AL390816.2, AL049871.1, PPP2R5E, ENSG00000261242, SGPP1, SYNE2, ESR2, AL161756.1, MTHFD1, ENSG00000234911, AKAP5, ZBTB25, ZBTB1, HSPA2, HSPA2-AS1,
PPP1R36, SPTB, ENSG00000288779, CHURC1-FNTB, CHURC1, RAB15, MAX, ENSG00000214759, RPL21P7, AL355076.2, GPHN, AL359232.1, AL049835.1, PALS1, ATP6V1D, EIF2S1, PLEKHH1, VTI1B, RAD51B, AL121820.2, AL133313.1, ZFP36L1, ENSG00000289626, DCAF5, EXD2,
ENSG00000280073, SLC39A9, ERH, CCDC177, SUSD6, SMOC1, SLC8A3, TTC9, TTC9-DT, ENSG00000259115, MAP3K9-DT, ENSG00000275630, PCNX1, AC004825.2, AC004817.3, SIPA1L1, AC004828.1, DCAF4, ZFYVE1, ENSG00000258813, PSEN1, RIOX1, HEATR4, RNU6-240P, PNMA1,
PTGR2, ENSG00000258653, ZNF410, COQ6, FAM161B, ABCD4, SYNDIG1L, MIR4709, NPC2, ISCA2, YLPM1, DLST, RPS6KL1, PGF, ZC2HC1C, TMED10, AL691403.2, AF111167.1, ENSG00000289340, FOS, BATF, FLVCR2, FLVCR2-AS1, IFT43, GPATCH2L,
AC016526.4, ESRRB, VASH1, ENSG00000258569, ENSG00000243225, RN7SL356P, IRF2BPL, AC007686.3, CIPC, ENSG00000259164, TMEM63C, TMED8, SAMD15, ISM2, SPTLC2, ENSG00000258668, ALKBH1, SLIRP, ADCK1, RPS26P48, NRXN3, TSHR, ENSG00000259167, ENSG00000284959, ENSG00000205579,
SEL1L, EEF1A1P2, SPATA7, PTPN21, EML5, TTC8, FOXN3, EFCAB11, ENSG00000259053, PSMC1, NRDE2, ENSG00000275198, LINC00642, LINC02317, AL139193.1, TTC7B, LINC02321, RPS6KA5, AL135818.3, PPP4R3A, ATXN3, AL133240.1, RIN3, GOLGA5, CHGA,
ITPK1, LYSET, MOAP1, ENSG00000259066, UBR7, GON7, BTBD7, UNC79, AL132642.1, OTUB2, PPP4R4, SERPINA4, SERPINA5, SERPINA3, ENSG00000259140, GSC, ENSG00000285205, AL121612.1, DICER1, DICER1-AS1, CLMN, LINC02292, SYNE3, SYNE3-AS1, GLRX5,
SNHG10, SCARNA13, C14orf132, ATG2B, GSKIP, PAPOLA, ENSG00000260806, LOC105370645, LINC02299, LINC01550, RPL3P4, ENSG00000234648, BCL11B, ENSG00000289137, CCNK, SETD3, CCDC85C, AL160313.1, EML1, EVL, YY1, ENSG00000258982, WARS1, WDR25, BEGAIN,
SNORD114-2, LOC124903421, MIR380, MIR323A, MIR758, MIR1197, MIR539, MIR889, MIR655, DIO3, PPP2R5C, ENSG00000289049, ENSG00000259088, DYNC1H1, HSP90AA1, WDR20, MOK, ZNF839, CINP, TECPR2, MIR4309, LINC02323, CDC42BPB, ENSG00000289207, EXOC3L4,
EIF5, ENSG00000291313, TRMT61A, ENSG00000260285, BAG5, COA8, ENSG00000256500, KLC1, AL049840.4, PPP1R13B, PPP1R13B-DT, ATP5MJ, KIF26A, ENSG00000258748, ENSG00000289840, C14orf180, BX927359.1, MIR4710, INF2, ADSS1, SIVA1, AL583722.2, ZBTB42, ENSG00000279140, VESTAR,
CEP170B, CLBA1, CDCA4, GPR132, JAG2, BTBD6, BRF1, PACS2, TEX22, TEDC1, IGHE, IGHD2-15, IGHD3-10, IGHD3-9, ENSG00000288730, IGHV6-1, ENSG00000254279, IGHVIII-5-2, IGHVIII-26-1, IGHV4-30-2, IGHV4-34, IGHV4-55, IGHV4-59, IGHV3-64, IGHV3-72,
IGHV4-80, AC026495.1, ENSG00000259098, ENSG00000276141, ENSG00000290399, LOC283683, ENSG00000277755, CYFIP1, TUBGCP5, MKRN3, SNRPN, ENSG00000214265, SNURF, SNORD115-27, LINC02346, GABRB3, ENSG00000235518, OCA2, ENSG00000248334, GOLGA8M, NSMCE3, AC107980.1, TJP1, AC022613.2, WHAMMP4,
ENSG00000289083, ENSG00000289397, ARHGAP11B-DT, ARHGAP11B, MTMR10, ENSG00000259720, LINC02352, KLF13, OTUD7A, CHRNA7, SCG5-AS1, LOC105370759, AVEN, EMC7, PGBD4, KATNBL1, SLC12A6, NOP10, NUTM1, LPCAT4, GOLGA8B, ENSG00000280396, DPH6, DPH6-DT, CDIN1,
MEIS2, ENSG00000288808, LINC01852, RASGRP1, THBS1, ENSG00000278621, ENSG00000259409, BMF, BUB1B, ENSG00000137843, ANKRD63, INAFM2, DISP2, ENSG00000289148, KNSTRN, IVD, RPUSD2, KNL1, RMDN3, SPINT1, SPINT1-AS1, RHOV, ENSG00000274798, ENSG00000251161, DLL4,
INO80, EXD1, CHP1, OIP5, NUSAP1, NDUFAF1, RTF1, LTK, TYRO3, LOC105370791, MGA, JMJD7-PLA2G4B, JMJD7, AC020659.2, PLA2G4B, SPTBN5, LOC105370792, EHD4-AS1, TMEM87A, GANC, AC018362.1, ENSG00000260282, UBR1, TMEM62, CCNDBP1,
AC068724.1, LOC124903478, MAPDA, LCMT2, TUBGCP4, ZSCAN29, RNU6-610P, RNU6-354P, PDIA3, CATSPER2P1, ENSG00000262560, SERINC4, HYPK, MFAP1, WDR76, EIF3J-DT, AC009996.1, SPG11, B2M, PATL2, TRIM69, SLC28A2-AS1, AC051619.11, GATM, AC025580.3,
AFG2B, COXFA4L3, BLOC1S6, ENSG00000260170, LOC105370802, LOC124900354, SLC12A1, MYEF2, CTXN2, CEP152, ENSG00000259700, GALK2, DTWD1, FAM227B, SLC27A2, TRPM7, LOC128092252, TIPE3, AC020891.3, GLDN, ENSG00000259678, LYSMD2, TMOD3, MAPK6, LEO1,
MAPK6-DT, AC023906.3, MYO5C, MYO5A, ARPP19, ATOSA, ENSG00000287500, ONECUT1, WDR72, RAB27A, AC018926.2, PYGO1, ENSG00000285805, RFX7, TEX9, TCF12, ENSG00000285253, TCF12-DT, POLR2M, AC084781.1, MINDY2, MINDY2-DT, RNF111, CCNB2, MYO1E,
FAM81A, BNIP2, ENSG00000259238, AC037433.1, ANXA2, ENSG00000291020, GOLGA2P11, TLN2, LACTB, RPS27L, RAB8B, APH1B, CA12, AC007950.2, USP3, HERC1, DAPK2, SNX1, CIAO2A, SNX22, CSNK1G1, TRIP4, OAZ2, PLEKHO2, ENSG00000249240,
SPG21, AC013553.3, PDCD7, CLPX, PARP16, RNU5B-1, IGDCC3, DPP8, HACD3, DENND4A, RAB11A, TIPIN, MAP2K1, ZWILCH, RPL4, AC093334.1, ENSG00000259347, ENSG00000242634, AAGAB, IQCH, RNU6-1, SKOR1-AS1, CORO2B, ANP32A, EWSAT1,
AC027088.2, AC027237.4, KIF23, KIF23-AS1, RPLP1, ENSG00000259457, ENSG00000289525, MIR629, LINC02205, LARP6, THAP10, LRRC49, CT62, MYO9A, SENP8, PKM, CELF6, ENSG00000273025, LINC02259, BBS4, HIGD2B, ADPGK, NEO1, HCN4, NPTN,
CD276, LOXL1-AS1, STOML1, PML, STRA6, AC090826.2, SEMA7A, UBL7, UBL7-DT, ARID3B, CLK3, EDC3, CYP1A1, MIR4513, ULK3, SCAMP2, FAM219B, COX5A, RPP25, ENSG00000260483, COMMD4, NEIL1, ENSG00000275645, MAN2C1, ENSG00000260274,
SIN3A, ENSG00000260165, PTPN9, IMP3, AC105020.6, SNX33, LOC101929408, UBE2Q2, FBXO22, TMEM266, ISL2, SCAPER, RCN2, TSPAN3, HMG20A, PEAK1, LOC105370906, LINGO1, ENSG00000290666, SH2D7, IREB2, HYKK, PSMA4, CHRNA5, CHRNB4,
LOC646938, ADAMTS7, MORF4L1, ENSG00000279235, CTSH, MINAR1, MTHFS, AC015871.7, ZFAND6, ARNT2, ARNT2-DT, ENSG00000258010, ENSG00000270919, MIR5572, ABHD17C, MESD, TLNRD1, ENSG00000259461, STARD5, LOC105370921, MEX3B, SAXO2, UBE2Q2P2, CPEB1, CPEB1-AS1,
AP3B2, SNHG21, AC105339.6, WHAMM, RAMAC, BTBD1, MIR4515, HDGFL3, SH3GL3, UBE2Q2P1, LINC00933, ENSG00000291028, ZSCAN2, ENSG00000176700, ENSG00000291159, ENSG00000254779, LOC105370947, WDR73, NMB, ZNF592, ENSG00000286505, PDE8A, LOC727751, KLHL25, MRPS11,
MRPL46, AEN, ISG20, ACAN, MFGE8, ENSG00000259699, FANCI, POLG, POLG-DT, POLGARF, TICRR, WDR93, PEX11A, IDH2, ENSG00000259685, GDPGP1, CIB1, ENSG00000284626, TTLL13, ENSG00000261147, NGRN, ENSG00000275674, ZNF774, IQGAP1, CRTC3,
LINC01585, BLM, CRTC3-AS1, FURIN, MAN2A2, HDDC3, ENSG00000258384, PRC1, VPS33B, VPS33B-DT, AC068831.6, ENSG00000284946, AC091544.7, AC106028.2, AC106028.4, ENSG00000272888, ENSG00000289200, ENSG00000288872, CHD2, RGMA, LINC01581, NR2F2, NR2F2-AS1, ENSG00000259275, ENSG00000259664,
ARRDC4, LINC02351, ENSG00000259424, SYNM, ENSG00000259475, TTC23, LRRC28, AC015660.5, LYSMD4, SPATA41, LINS1, ASB7, AC015712.1, GCAWKR, ALDH1A3-AS1, AC019254.1, CHSY1, SELENOS, PCSK6, LINC02348, TM2D3, ENSG00000289028, RN7SL209P, WASIR2, POLR3K,
SNRNP25, RHBDF1, NPRL3, LUC7L, FAM234A, ARHGDIG, AXIN1, PGAP6, RPL23AP5, DECR2, ENSG00000230428, CAPN15, ENSG00000277142, METTL26, WDR90, RHOT2, ENSG00000279441, STUB1, JMJD8, WDR24, Z92544.2, METRN, CIAO3, MSLN, MSLNL,
LMF1, SOX8, CEROX1, UBE2I, AC120498.9, BAIAP3, UNKL, UNKL-AS1, UQCC4, TELO2, MRPS34, EME2, NUBP2, SPSB3, IGFALS, HAGH, FAHD1, MEIOB, MSRB1, NDUFB10, TBL3, ENSG00000277602, NHERF2, NTHL1, TSC2,
PKD1, MIR3180-5, RAB26, CASKIN1, PGP, E4F1, DNASE1L2, RNPS1, ENSG00000260778, ABCA3, ABCA17P, TEDC2, ENSG00000260874, TBC1D24, ATP6V0C, ENSG00000259784, AMDHD2, CEMP1, MIR3178, PDPK1, ENSG00000260565, KCTD5, ENSG00000279901, PRSS27, SRRM2-AS1,
SRRM2, ZG16B, PRSS22, AC003965.2, FLYWCH2, ENSG00000289222, BICDL2, MMP25, LOC124900372, LOC124903629, ZNF205, ZNF200, MEFV, LINC00921, ENSG00000290183, ZNF263, NAA60, ENSG00000263212, DNASE1, TRAP1, TRIDDENT, ADCY9, LINC01569, TFAP4, GLIS2

Transcription factor: RUNX2 (RUNX family transcription factor 2)
